Pathway: 3-hydroxyacyl-CoA dehydrogenase deficiency pathway
Species: Homo sapiens
Database: Rat Genome Database Pathway Ontology annotations
Identifier: PW:0001668
Parent terms: is a inborn error of metabolism pathway
Evidence codes: EXP inferred from experiment

Genes annotated directly: EXP from SMPDB (8):
HSD17B10, HADH, ACSS3, ACADS, ECHS1, ACADL, ACAT1, ACAA2
